Transcription factor: SOHLH1 (spermatogenesis and oogenesis specific basic helix-loop-helix 1)
Species: Homo sapiens
Database: ChEA3 tissue library, ovary
Content: genes co-expressed with the factor in samples of this tissue

Co-expressed genes (300):
TSKS, GTF2IP14, KRTAP6-3, RP11-566K19.5, CTB-152G17.5, ANK1, PRPF19P1, NOS2P2, VENTXP7, EPS15P1, LLNLR-271C9.1, AL008723.1, MED15P8, MED15P5, FAM90A6P, SNX18P4, RP11-498M14.1, KRTAP20-4, OR52E7P, MAGEA10, LEF1, STK36, IRS4, IZUMO1, ARHGAP1,
GALNT16, PRB1, RARRES2P6, NFE2L3P1, AL358852.1, TP53AIP1, GNPATP, KRI1, VCX, RAPSN, NXPH4, RP11-793I11.1, FGFR3, SDR42E1, LRRN3, COTL1P2, FIMP1, LSM3P5, HPCA, DNAAF19, CTD-3107M8.2, ZKSCAN7P1, LDOC1, CT45A7, RP13-279N23.2,
GAPDHS, SMCO4, RP3-461F17.2, CTD-2342I9.1, OR8B1P, GPR21, TMEM161BP1, RITA1, MED28P3, HASPIN, PGAM1P7, RPL23AP35, VN1R53P, RP11-323A7.1, CCDC9, MARK2P15, PAGE4, CHMP1B, RP11-336N8.1, OR52B3P, ESR2, CLDN19, C1QTNF9, FAM187A, ANKRD20A18P,
USP17L1, RP11-750I4.2, RP3-466I7.1, ARHGAP42P1, RPL23AP14, TBCC, IGFBPL1, ST6GAL2, CMTM1, PRICKLE4, ENPP7P14, RP13-619I2.2, MSANTD3-TMEFF1, CLEC18A, RP11-498E11.2, PNLDC1, PCDHGA5, TRBV5-8, RP11-45P22.2, NAALADL1, ESX1, RWDD2A, DEF6, FBXW8, HLA-K,
SH3BP1, KRT8P46, SF3A3P2, RNF169, CROT, ARMS2, MED20, MAP1LC3C, OR2A42, MAFB, SYNE1, ENKD1, PPIAP25, BIN2P1, DNAJC22, HERC2P3, SMTNL2, RP11-7D5.2, HKDC1, MRGPRD, RPS2P25, SRSF1P1, LL0XNC01-16G2.1, NPHS1, SLC35B4,
ANOS1, CCNB2, SCUBE3, TBC1D31, U2AF2, RHEBL1, CHURC1-FNTB, GNAZ, LINC03040, PHB1P12, TUBA3GP, CH507-9B2.4, PLVAP, RASA1, CGNL1, AMIGO3, PRSS3P1, FAM90A28P, STXBP6, RP11-274M17.1, HECTD4, RP11-574M7.1, NALF1, OR8F1P, SYT1,
POTEM, RP11-741G21.1, NKX6-3, MTCO3P42, MRTFB, OR8C1P, IRGM, BCR, ZNF76, IGHV7-40, RP11-1109M24.7, KLF2P1, PRPS1P1, RP11-75L1.6, HSPBAP1, RPS3AP30, OR2AE1, ZNF416, TMEM59L, NCKAP5, SSPOP, ZNF334, HHAT, OSBPL2, ASIP,
TPT1, OPN4, DRD5, RP11-766F14.2, IGHVII-65-1, PYGO1, MICAL2, SP9, CDK2AP2P1, ART5, OR8B10P, MCPH1, AP000349.1, AP000349.2, CSPG4P13, SMAD4, KLHL40, CILP2, SCIN, MAGED4, RP11-124L9.1, FAM47B, CACNB1, GRAMD4P2, DMTF1,
IPO13, TUBAP4, DNER, GGTLC5P, DMRTA2, C20orf144, RP1-283E3.4, ADAM21, LLFOS-48D6.2, FBN3, TNNI2, AGGF1P8, AC007040.11, TNFSF12-TNFSF13, SNAP25, ORMDL3, RP11-384B12.3, MAFK, SPNS2, HAVCR1, L3MBTL4, RP11-702C7.1, UBR2, AC018735.1, TFAP2B,
ATP5PBP2, AC010970.2, ISG20L2, PIF1, MSX2, CADM4, POC1B-GALNT4, PGLYRP1, GPC2, OTUB2, OGFRL1, BARX1, KLHL13, RP11-57B24.2, IVNS1ABP, MYL1, RFFL, CEACAM1, POU3F2, LAMA1, VEGFA, SYT2, ATP8A2P1, PCDH10, ADGRG6,
ZFP64P1, PPY, AC116050.1, TMEFF1, MRC2, KIRREL2, NDUFB4P8, FRAS1, SRGN, RPL12P9, EREG, FRG1JP, LTO1, EIF4A2P2, RPL7AP28, HINT1P2, TIMM44, NPNT, KRT8P10, USO1, DPYSL5, OR8D2, SPECC1L-ADORA2A, AL353898.1, CRELD1,
ZNF815P, TNNI1, IGFBP7, RELN, AL513523.1, AL513523.2, ATP2A1, CCND3, GALNT14, GPRIN2, TEX38, GRIK5, ACO1, ST14, TPI1P1, TOPBP1, RP11-712B9.5, MUC20, GPT2, VSTM2B, CHCHD2P2, SERBP1P4, OR2A1, SEPTIN3, LIMD1
